# glutathione biosynthetic process

Organism: Drosophila melanogaster
Source: Gene Ontology annotations
Aspect: biological process
Evidence codes: IBA biological aspect of ancestor; IDA direct assay; IEA electronic annotation; IGI genetic interaction; IMP mutant phenotype; ISS sequence or structural similarity

The chemical reactions and pathways resulting in the formation of glutathione, the tripeptide glutamylcysteinylglycine, which acts as a coenzyme for some enzymes and as an antioxidant in the protection of sulfhydryl groups in enzymes and other proteins.

Genes annotated directly (4):
- Gclc (Glutamate-cysteine ligase catalytic subunit): involved in, IGI with SGD:S000003637 PMID:10675565; IDA PMID:11698394; IDA PMID:19036725; IEA; 2 more
- Gclm (Glutamate-cysteine ligase modifier subunit): involved in, IDA PMID:11698394; IDA PMID:12954617; IMP PMID:12954617; IEA; 1 more
- Gss1 (Glutathione synthetase 1): involved in, IEA; ISS; IBA
- Gss2 (Glutathione synthetase 2): involved in, IEA; ISS; IBA

Identifier: GO:0006750
Synonyms: glutathione anabolism; glutathione biosynthesis; glutathione formation; glutathione synthesis
Parent terms: is a glutathione metabolic process; is a nonribosomal peptide biosynthetic process; is a modified amino acid biosynthetic process; is a sulfur compound biosynthetic process
